MutSalpha complex
Sus scrofa, Gene Ontology annotations

A heterodimer involved in the recognition and repair of base-base and small insertion/deletion mismatches. In human the complex consists of two subunits, MSH2 and MSH6.

Identifier: GO:0032301
Synonyms: MSH2/MSH6 complex
Parent terms: is a mismatch repair complex; is a nuclear protein-containing complex
Aspect: cellular component
Evidence codes: IBA biological aspect of ancestor; IEA electronic annotation

Genes annotated directly (2):
- MSH2 (mutS homolog 2): part of, IBA; IEA
- MSH6 (mutS homolog 6): part of, IBA; IEA
